TRIM72 (Homo sapiens): relations recorded in curated interaction databases

TRIM72 interacts with ABI2 (IntAct/BioGRID) [PMID 32296183]; ASRGL1 (BioGRID) [PMID 33961781]; BCKDK (BioGRID) [PMID 36337049]; C1orf216 (IntAct/BioGRID) [PMID 32296183]; CASP9 (IntAct/BioGRID) [PMID 31980649]; CAV3 (BioGRID) [PMID 27810898, 36337049]; CAVIN1 (BioGRID) [PMID 21343302]; CCDC22 (BioGRID) [PMID 33961781]; CKM (BioGRID) [PMID 36337049]; COMMD1 (BioGRID) [PMID 33961781]; COMMD2 (BioGRID) [PMID 33961781]; COMMD3 (BioGRID) [PMID 33961781]; COMMD4 (BioGRID) [PMID 33961781]; COMMD8 (BioGRID) [PMID 33961781]; EGR1 (BioGRID) [PMID 35438597]; G3BP2 (BioGRID) [PMID 34521423]; GSK3B (BioGRID) [PMID 36337049]; INSR (BioGRID) [PMID 30586741]; IRS1 (BioGRID) [PMID 27810898, 29884820, 32055715, 36337049]; LZTR1 (BioGRID) [PMID 33961781]; MED21 (IntAct/BioGRID) [PMID 32296183]; MYH9 (BioGRID) [PMID 22253476]; MZT1 (IntAct/BioGRID) [PMID 32296183]; NFKB1 (IntAct) [PMID 25609649]; NMI (IntAct/BioGRID) [PMID 32296183].
TRIM72 interacts with PGK1 (BioGRID) [PMID 36337049]; PIK3R1 (BioGRID) [PMID 36337049]; PKLR (BioGRID) [PMID 36337049]; POTEE (BioGRID) [PMID 33961781]; PPP3CA (IntAct/BioGRID) [PMID 32296183, 35324524]; PTK2 (BioGRID) [PMID 24344130, 27810898]; PTPN13 (BioGRID) [PMID 33961781]; RAC1 (BioGRID) [PMID 35858925]; RAD50 (BioGRID) [PMID 33961781]; RIPK1 (BioGRID) [PMID 35711363]; RUFY1 (BioGRID) [PMID 36282215]; SH2D3C (IntAct/BioGRID) [PMID 31980649]; SMAD4 (BioGRID) [PMID 31932471]; SMARCD1 (IntAct/BioGRID) [PMID 32296183]; SMC1A (BioGRID) [PMID 31010829]; TCF12 (IntAct/BioGRID) [PMID 25416956, 32296183]; TP53 (BioGRID) [PMID 34788479]; TRIM32 (BioGRID) [PMID 25701873]; UBE2D1 (BioGRID) [PMID 35858925]; UBE2H (BioGRID) [PMID 23965929, 27810898, 35711363]; UBE2I (IntAct/BioGRID) [PMID 19549727]; UBE2N (BioGRID) [PMID 23965929]; VSIG4 (BioGRID) [PMID 29268030]; ZNF655 (IntAct/BioGRID) [PMID 32296183].